# MYC 19030024 ChIP-ChIP MESCs Mouse

Organism: Mus musculus
Source: Enrichr library ChEA 2022
Set type: target genes near binding peaks of a transcription factor in ChIP experiments
Resource: https://maayanlab.cloud/chea3/

Genes (2842):
1700020L13Rik Aaas Aak1 Aamp Aarsd1 Aasdhppt Aatf Abcb8 Abcc10 Abcc5 Abce1 Abcf2 Abhd11 Abhd4 Abi1 Abi2 Abl2 Acadm Acat1 Acbd4 Acbd6 Acin1 Acly Aco2 Acp1
Acp6 Acrbp Acsl5 Actb Actg1 Actl6a Actn3 Actr1b Actr3b Actr6 Acvr2b Acy1 Acyp2 Adam17 Adam23 Adamts1 Adat1 Adcy8 Adh5 Adhfe1 Adi1 Adipor2 Adk Adpgk Adrm1
Afap1 Aff4 Afg2a Afmid Aftph Agbl5 Agk Agpat2 Agpat4 Agpat5 Agrp Ahctf1 Ahcy Ahi1 Ahsa1 Ak1 Ak2 Akap1 Akap10 Akap12 Akap8 Akap8l Akt1s1 Alad Aldh18a1
Aldh3b1 Aldoa Alg1 Alg13 Alg2 Alg3 Alg5 Alg8 Alg9 Alkbh2 Alkbh4 Alkbh5 Alms1 Als2 Amd1 Ampd2 Anapc1 Anapc10 Anapc11 Anapc13 Anapc5 Angptl4 Angptl6 Ankfy1 Ankmy2
Ankrd10 Ankrd12 Ankrd13a Ankrd13b Ankrd17 Ankrd27 Ankrd28 Ankrd40 Ankrd42 Ankrd49 Anln Anp32a Anp32b Anp32e Antxr1 Ap4m1 Ap4s1 Apba3 Apbb3 Apex1 Hap1 Apoa2 Apoc1 Apoe Apom Appl1
Aqp3 Araf Arf1 Arf3 Arf6 Arfip2 Arfrp1 Arhgap1 Arhgap11a Arhgdia Arhgdig Arhgef4 Arid1a Arih1 Arl5b Arl6ip1 Arl6ip6 Armc5 Arnt Arpc4 Arpc5l Arrdc5 Arv1 Ash2l Asns
Asrgl1 Ass1 Asxl1 Asxl2 Atad1 Atad2 Atad3a Atad5 Atcay Ate1 Atf1 Atf2 Atf3 Atf4 Atf5 Atf7 Atf7ip Atg16l1 Atic Atm Atox1 Atp13a1 Atp2a2 Atp6ap1 Atp6v0b
Atp6v0d1 Atp6v1a Atp6v1d Atp6v1f Atp6v1g2 Atrnl1 Atrx Atxn2 Atxn2l Atxn3 Atxn7l2 Aup1 Aurka Aurkb Avpi1 B3galt4 B3galt6 B3gnt2 B3gnt7 B4galnt4 B4galt1 B4galt3 Bag2 Bag4 Bambi
Banf1 Banp Bard1 Barhl2 Basp1 Bax Baz1b Bbc3 Bbs5 Bcap29 Bcas2 Bcat1 Bccip Bcdin3d Bckdha Bckdk Bcl11a Bcl11b Bcl2l11 Bcl6b Bcl7a Bcl7b Bclaf1 Bcs1l Bdp1
Bet1l Bfar Bid Birc2 Birc3 Bivm Blcap Blmh Blzf1 Bmp4 Bmp7 Bms1 Bnip1 Bok Bola1 Bola2 Bop1 Bpnt1 Brca1 Brca2 Brd2 Brd7 Brd8 Brsk1 Brwd1
Bst2 Btbd10 Btbd9 Btf3 Btf3l4 Btk Bub1 Bub1b Bud13 Bud31 Bysl Bzw1 Bzw2 C1qbp Cab39 Cacnb1 Cacybp Cad Calca Calm3 Calr Calr3 Calu Camk2g Camta2
Canx Capns1 Caprin1 Capza1 Carf Casp2 Casp7 Catsper2 Cbll1 Cbln1 Cbr1 Cbx1 Cbx3 Cbx5 Cbx7 Cc2d1b Ccar1 Ccdc106 Ccdc116 Ccdc124 Ccdc125 Ccdc126 Ccdc134 Ccdc25 Ccdc32
Ccdc38 Ccdc40 Ccdc47 Ccdc59 Ccdc86 Ccdc88c Ccdc90b Ccdc93 Ccna2 Ccnb1 Ccnc Ccnd1 Ccnd2 Ccnd3 Ccne1 Ccne2 Ccnf Ccnl1 Ccnl2 Ccnt1 Ccnt2 Cct2 Cct3 Cct4 Cct5
Cct6a Cct7 Cct8 Cd2bp2 Cd37 Cd63 Cd68 Cdc123 Cdc14a Cdc14b Cdc20 Cdc23 Cdc25a Cdc26 Cdc37 Cdc37l1 Cdc42se1 Cdc6 Cdca2 Cdca3 Cdca4 Cdca5 Cdca7 Cdca7l Cdca8
Cdh1 Cdipt Cdk2ap1 Cdk2ap2 Cdk4 Cdk5r1 Cdk5rap1 Cdk5rap2 Cdk5rap3 Cdk8 Cdkal1 Cdkl3 Cdkn1a Cdkn1c Cds2 Cdt1 Cdv3 Cebpa Cebpz Celsr3 Cenpa Cenpl Cenpo Cenpp Cenpt
Cep57 Cep63 Cep68 Cetn3 Cfi Cfl1 Cflar Cggbp1 Cgrrf1 Chchd1 Chchd2 Chchd3 Chchd4 Chchd5 Chd1l Chek1 Chek2 Cherp Chfr Chmp1b Chmp5 Chordc1 Chrnb2 Chst2 Chst8
Cideb Cidec Cirbp Cited2 Ckb Cks1b Cks2 Clcn3 Clcn6 Clcn7 Cldn11 Clec11a Clic4 Clk1 Clk2 Clk3 Clk4 Cln3 Cln8 Clns1a Clock Clpp Clptm1l Clta Cltc
Cnbp Cnih4 Cnn3 Cnnm1 Cnnm4 Cnot2 Cnot3 Cnot4 Cnot6 Cnot6l Cnot8 Cobl Cog4 Coil Col27a1 Commd1 Comtd1 Cope Cops2 Cops3 Cops6 Cops7a Cops7b Cops8 Coq10b
Coq2 Coq3 Coq4 Coq5 Coq9 Coro7 Cox10 Cox11 Cox17 Cox18 Cox4i1 Cox5a Cox5b Cox6b1 Cox6c Cox7b Cox7c Cox8a Coxfa4l2 Cpeb4 Cpne8 Cpsf1 Cpsf2 Cpsf3 Cpsf4
Cpxm1 Cradd Crb3 Creb1 Creb3l2 Crebzf Creg1 Crip2 Crispld2 Crlf3 Crls1 Crtc1 Cryzl1 Csde1 Cse1l Csnk1a1 Csnk1d Csnk1g2 Csnk2a1 Cspg5 Cst3 Cstf1 Cstf2 Cstf3 Ctbp1
Ctbp2 Ctcf Ctdspl2 Ctnnb1 Ctns Ctsd Ctsl Cuedc2 Cul5 Cwf19l1 Cwf19l2 Cxcr4 Cxxc1 Cxxc5 Cyb5b Cyb5d2 Cyb5r1 Cpn1 Cyp20a1 Cyp27b1 Dab1 Dact2 Dad1 Dag1 Dalrd3
Dars2 Daxx Dazap1 Dbp Dbr1 Dbt Dck Dclre1a Dclre1b Dclre1c Dcp1a Dcp1b Dcps Dctd Dctn4 Dctn5 Dcun1d1 Dcun1d4 Dcun1d5 Ddah1 Ddb1 Ddi2 Ddit3 Ddx11 Ddx17
Ddx18 Ddx19a Ddx19b Ddx20 Ddx21 Ddx23 Ddx25 Ddx27 Ddx31 Ddx3x Ddx41 Ddx42 Ddx49 Ddx5 Ddx50 Ddx51 Ddx54 Ddx55 Ddx56 Dedd Degs1 Dek Denr Derl2 Det1
Dgat2 Dgcr8 Dgka Dgke Dgkq Dhcr24 Dhdds Dhodh Dhps Dhrs13 Dhrs7b Dhx15 Dhx29 Dhx30 Dhx33 Dhx35 Dhx37 Dhx38 Dhx40 Dhx8 Dhx9 Dido1 Dio3 Dis3 Dis3l2
Dkc1 Dlg1 Dll1 Dlx3 Dmrt2 Dmtn Dnaja1 Dnaja2 Dnaja3 Dnajb1 Dnajb4 Dnajb6 Dnajb9 Dnajc11 Dnajc14 Dnajc2 Dnajc5 Dnajc7 Dnttip2 Dohh Dok2 Dolk Dot1l Dpagt1 Dph1
Dph2 Dph3 Dph5 Dpm2 Dpp3 Dpp7 Dppa5a Dpy19l3 Dr1 Drc8 Dsn1 Dstn Dtd1 Dtl Dtwd1 Dtymk Dus1l Dus3l Dus4l Dusp12 Dusp18 Dusp4 Dusp6 Dusp7 Dusp9
Dut Dvl2 Dync1i2 Dync2h1 Dyrk1b Dyrk2 Dyrk3 E2f1 E2f3 E2f8 Eaf1 Eaf2 Ears2 Ebna1bp2 Ect2 Eda2r Edf1 Eed Eef1a1 Eef1b2 Eef1d Eef1e1 Eef2 Eef2k Eftud2
Egln2 Ehd1 Ehmt2 Eif1 Eif1ax Eif2a Eif2b1 Eif2b4 Eif2b5 Eif2s1 Eif2s2 Eif4a1 Eif4a2 Eif4b Eif4e2 Eif4ebp1 Eif4enif1 Eif4g1 Eif4g2 Eif5 Eif5a Eif5b Elac2 Elavl2 Elavl3
Elf3 Elk4 Ell Elovl6 Emb Emg1 Emp3 Enah Enc1 Eno1 Eno3 Enoph1 Ensa Entpd4 Eny2 Ep300 Ep400 Epb41l4a Epb41l5 Epc1 Eps15l1 Ercc5 Ercc8 Ergic1 Ergic2
Erh Erp29 Esco2 Esf1 Esrra Etf1 Etfb Etv1 Etv2 Etv4 Etv5 Etv6 Evc Evc2 Ewsr1 Exo1 Exosc1 Exosc10 Exosc2 Exosc5 Exosc7 Exosc8 Ext1 Extl2 Ezh2
F2rl1 F3 Faah Fabp3 Fabp5 Fads2 Faf1 Fahd1 Fancc Fanci Fancl Fancm Farp2 Farsa Fasn Fastkd2 Fastkd3 Fastkd5 Fau Fbl Fbxl12 Fbxl14 Fbxl19 Fbxl22 Fbxl3
Fbxl5 Fbxo15 Fbxo27 Fbxo31 Fbxo42 Fbxo5 Fbxo8 Fbxw2 Fbxw9 Fem1a Fem1b Fem1c Fen1 Fev Fezf2 Fgfr1op2 Fign Fignl1 Fip1l1 Fiz1 Fkbp10 Fkbp11 Fkbp1a Fkbp3 Fkbp4
Fkbp8 Flcn Flrt3 Fn1 Fnbp4 Fntb Fos Fosb Fosl2 Foxa1 Foxc2 Foxh1 Foxj3 Foxn2 Foxn3 Foxp4 Foxred1 Foxred2 Fpgs Frat1 Fth1 Ftsj3 Fubp1 Fus Fut9
Fuz Fxr2 Fxyd6 Fzd5 Fzd6 Fzd7 G3bp1 G3bp2 G6pc3 Gaa Gabarap Gabarapl1 Gabpa Gabpb1 Gabpb2 Gabra5 Gabrg3 Gadd45b Galk1 Galk2 Galnt11 Galnt4 Gapdh Gart Gas2l1
Gata2 Gata6 Gatad2a Gclm Gcnt2 Gcsh Gdf15 Gdf3 Gdf6 Gdf9 Gdi2 Gdpd3 Gemin4 Gemin5 Gemin6 Gemin7 Gfi1 Gfm2 Gfod1 Gfpt1 Gga2 Ggnbp2 Gins4 Git1 Git2
Gja1 Gjb3 Gjb5 Gla Glb1 Gldc Gli1 Glmn Glod4 Glrx5 Gls2 Glt1d1 Glul Gmeb2 Gmfb Gmnn Gmpr2 Gna13 Gnai3 Gnas Gng5 Gnl2 Gnl3 Gnl3l Gnpat
Gnpnat1 Golga3 Golt1b Gorasp2 Got1 Got2 Gpatch4 Gpbp1 Gpbp1l1 Gpr180 Gpr19 Gprc5c Gpt2 Gpx1 Grb10 Grhl2 Grik5 Grin1 Grk4 Grk6 Grwd1 Gse1 Gsg1 Gsk3a Gsk3b
Gspt1 Gsta4 Gstcd Gsto1 Gstp1 Gstt2 Gtf2a1 Gtf2e1 Gtf2e2 Gtf2f1 Gtf2h1 Gtf2i Gtf2ird2 Gtf3a Gtf3c2 Gtf3c4 Gtf3c5 Gtpbp10 Gtpbp2 Gtpbp3 Gtpbp4 Gtpbp6 Guf1 Guk1 Gsr
Gzf1 Habp4 Hadhb Hagh Has2 Has3 Hat1 Hax1 Hbp1 Hbs1l Hcfc1 Hcfc1r1 Hcn3 Hddc2 Hdgf Hdhd2 Hdlbp Heatr1 Heatr3 Heatr5a Hectd3 Hells Helt Helz Hemk2
Herc2 Herc4 Herpud1 Hes1 Hexim1 Hey2 Hibadh Hibch Hic2 Hif1a Hif3a Higd2a Hint1 Hirip3 Hk2 Hmg20a Hmga1 Hmgb1 Hmmr Hmx1 Hook2 Hoxc11 Hoxd12 Hpdl Hs6st1
Hsd17b11 Hsd17b12 Hsd17b14 Hsd17b7 Hsf1 Hsp90aa1 Hsp90ab1 Hsp90b1 Hspa4 Hspa5 Hspa8 Hspa9 Hspb1 Hspbap1 Hspd1 Hspe1 Htatsf1 Hunk Hus1 Huwe1 Hyou1 Iars2 Icam1 Icam4 Icam5
Id2 Idh3a Idh3b Idh3g Idua Ier2 Ifitm2 Ifitm3 Ifnar2 Ifrd1 Ifrd2 Ift140 Ift38 Ift52 Ift80 Igbp1 Igf1r Igf2bp1 Igf2bp3 Imp3 Igfbp2 Igsf8 Ikzf2 Il23a Il9r Ilf2
Ilf3 Immp2l Immt Imp4 Impa2 Impact Impdh1 Impdh2 Incenp Ing3 Ing4 Ing5 Insig1 Insl3 Rif1 Insrr Ints2 Ints6 Ints7 Ipo13 Ipo4 Ipo7 Ipo9 Ippk Iqce
Iqcg Iqck Irak1bp1 Iscu Isg20l2 Isl2 Isy1 Isyna1 Itfg2 Itga6 Itih1 Itpa Itpr1 Itpr3 Ivns1abp Jag1 Jagn1 Jarid2 Jmjd4 Jmjd6 Jph4 Jtb Jun Junb Kbtbd3
Kbtbd8 Kcmf1 Kcna7 Kcnj3 Kcnk1 Kcnk5 Kcnn2 Kctd13 Kctd15 Kctd20 Kctd5 Kctd7 Kctd9 Keap1 Kif11 Kif13a Kif15 Kif18a Kif20a Kif23 Kit Klf10 Klf11 Klf15 Klf16
Klf2 Klf4 Klf5 Klf7 Klf9 Klhdc4 Klhl20 Kntc1 Kpna1 Kpna2 Kpna3 Kpna4 Kpna6 Kpnb1 Krabd3 Krcc1 Krr1 Krtcap2 Krtcap3 Kti12 L3mbtl2 Lactb2 Lamc1 Lap3 Laptm4a
Laptm4b Lars2 Las1l Lasp1 Lck Lcn2 Ldb1 Ldha Ldhb Ldlr Lef1 Lefty2 Lemd1 Leprotl1 Letm2 Lhx5 Lias Lig3 Limd1 Lin28b Lin52 Lin7c Tgs1 Lman1 Lman2
Lmbr1 Lmbrd2 Lmnb1 Lmx1a Lnx2 Lonp1 Lpxn Lrp8 Lrrc10 Lrrc2 Lrrc24 Lrrc25 Lrrc28 Lrrc34 Lrrc3b Lrrc40 Lrrc46 Lrrc59 Lrrc8d Lrrtm1 Lrsam1 Lsg1 Lsm1 Lsm12 Lsm2
Lsm3 Lsm4 Lsm5 Lsm6 Lsm7 Lsr Ltb4r2 Ltbp3 Ltc4s Ltv1 Luc7l Luc7l2 Luzp1 Ly6e Lyar Lyplal1 Lyrm4 Lyrm7 Lztr1 Lzts2 Mad2l1bp Mad2l2 Maf1 Mafg Mafk
Magi1 Magix Magoh Man1a2 Man1b1 Manba Maoa Map1lc3b Map2k1 Map2k3 Map2k5 Map2k7 Map3k1 Map3k7 Map4k1 Gck Mapk11 Mapk3 Mapk7 Ebf3 Marcks Mars2 Mat2a Mat2b Matr3
Max Pcm1 Mbd3 Mbd6 Mbnl3 Mbtps2 Mccc2 Mcee Mcfd2 Mcl1 Mcm10 Mcm2 Mcm3 Mcm3ap Mcm4 Mcm5 Mcm6 Mcm7 Mcm8 Mcph1 Mcts2 Mdc1 Mdh1b Mdk Mecr
Med11 Med18 Med25 Med28 Med31 Med4 Mef2d Mettl1 Mettl3 Mettl4 Mettl5 Mettl8 Mettl9 Mfap3 Mfap3l Mfsd11 Mga Mgrn1 Mgst3 Mib2 Mical1 Mid1ip1 Midn Mif Mif4gd
Mink1 Mitd1 Mkrn1 Mlh1 Mllt1 Mllt10 Mllt11 Mllt6 Mmaa Mmachc Mmp28 Mnt Moap1 Mog Mgat1 Mon2 Morc3 Morf4l1 Mospd3 Mpdu1 Mphosph10 Mpzl1 Mrc2 Mreg Mrm1
Mrpl1 Mrpl10 Mrpl11 Mrpl12 Mrpl13 Mrpl15 Mrpl16 Mrpl17 Mrpl18 Mrpl2 Mrpl20 Mrpl22 Mrpl23 Mrpl24 Mrpl30 Mrpl33 Mrpl36 Mrpl4 Mrpl43 Mrpl45 Mrpl47 Mrpl48 Mrpl50 Mrpl51 Mrpl52
Mrpl54 Mrpl55 Mrpl9 Mrps10 Mrps11 Mrps14 Mrps15 Mrps18a Mrps18b Mrps25 Mrps27 Mrps31 Mrps33 Mrps34 Mrps28 Mrps35 Mrps5 Mrps9 Mrrf Mrto4 Msh3 Msh4 Msh6 Msi2 Msra Msx1
Mt3 Mta1 Mtbp Mtch2 Mtdh Mtf2 Mtfr1 Mtg1 Mthfd1 Mthfd1l Mthfd2 Mthfr Mthfsd Mtif2 Mtmr4 Mtnr1a Mto1 Mtpn Mtrr Mtss1 Mtx1 Mus81 Mutyh Mxd3 Myb
Mybbp1a Mybl2 Mycbp Mycn Myef2 Myg1 Myl6b Mynn Myo1g Myo5a Myo5c Myo9b Nab2 Naca Nacc1 Nadk Nagpa Nanp Nans Nap1l1 Nasp Nat10 Nbn Nbr1 Ncapd2
Ncapd3 Ncaph Ncaph2 Ncbp2 Ncdn Nckap1 Ncln Ncoa4 Ncoa5 Ncor1 Ndor1 Drg1 Ndufa3 Ndufa7 Ndufa9 Ndufab1 Ndufb4 Ndufb5 Ndufc1 Ndufs1 Ndufs3 Ndufs6 Ndufs7 Ndufs8 Ndufv1
Necap1 Nedd4 Nedd8 Nefh Neil2 Nek1 Nek2 Nek4 Nek6 Nek8 Neurl2 Nf2 Nfatc3 Nfatc4 Nfe2l1 Nrf1 Nfe2l2 Nfs1 Nfx1 Nfxl1 Nfya Nfyb Ngdn Ngrn Nhlrc1 Nhlrc2
Nid2 Nif3l1 Nip7 Nipa2 Nipsnap3a Nisch Nit1 Nkrf Nle1 Nln Nlrp10 Nmb Nmd3 Nme1 Nme2 Nme4 Nme6 Nmnat3 Nmral1 Nmt2 Nob1 Noc3l Noc4l Nol11 Nol12
Nol6 Nol8 Nol9 Nolc1 Nomo1 Npat Nphp1 Npm1 Npr3 Nptn Nptx1 Nqo1 Nr0b2 Nr1d1 Nr4a2 Nr6a1 Nrap Nras Nrbf2 Nrp2 Nsun2 Nsun4 Nsun6 Nt5c Nt5dc2
Nt5m Nthl1 Nub1 Nubp1 Nubp2 Nucks1 Nucleolin Nudc Nudcd1 Nudcd2 Nudcd3 Nudt1 Nudt16l1 Nudt19 Nudt21 Nudt3 Nudt5 Nudt6 Nudt9 Nufip1 Nufip2 Nup107 Nup133 Nup153 Nup155
Nup160 Nup188 Nup214 Nup35 Nup37 Nup50 Nup54 Nup85 Nup88 Nup93 Nup98 Nusap1 Nutf2 Nvl Nwd1 Nxf1 Nxph4 Nxt2 Ociad1 Odc1 Ofd1 Ogdh Ogfod1 Ogfod2 Ogg1
Ogt Oip5 Oma1 Id3 Ormdl2 Osbpl1a Oscar Osgep Otub1 Otud6b Oxnad1 P2rx3 P4ha1 P4hb Pa2g4 Pabpc1 Pabpc4 Pabpn1 Pafah1b2 Paics Paip2b Palb2 Pan3 Pank2 Park7
Parl Parn Parp1 Parp11 Parp14 Parp2 Pars2 Pask Patz1 Paxip1 Pbk Pcbp1 Pcbp4 Pccb Pcdh10 Pcf11 Pcgf2 Pcgf3 Pcid2 Pck2 Pcna Pcnp Pcnt Pcolce Pcolce2
Pdcd11 Pdcd2l Pdcd5 Pdcd6 Pde4a Pde8a Pdgfa Pdia4 Pdia5 Pdia6 Pdk1 Pdlim1 Pdss1 Pdzd4 Pecr Pef1 Pelp1 Per1 Pes1 Pex12 Pex19 Pfdn2 Pfkfb2 Pfkfb3 Pfkp
Pfn1 Pgam1 Pgam5 Pgd Pgk1 Pgm2l1 Pgpep1 Pgrmc1 Phb2 Phc1 Phf12 Phf20 Phf23 Phf5a Phf7 Phgdh Phkg2 Phlda2 Phox2a Phpt1 Phtf2 Pias4 Picalm Pigb Pigl
Pigm Pigv Pigw Pigyl Pih1d1 Pik3ip1 Pik3r2 Pim1 Pim3 Pip5k1a Pitpnb Pitx1 Pitx2 Pkp4 Pla2g6 Plaa Plagl2 Plcb3 Plekha4 Plekhf2 Plekhj1 Plk1 Pllp Plod3 Plp2
Plscr3 Pmf1 Pmm2 Pms2 Pnkd Pnn Pno1 Pnpla6 Pnpt1 Pnrc2 Podxl Pofut4 Pogz Pola1 Pola2 Pold1 Pold2 Pold3 Poldip2 Pole Pole4 Polg Polg2 Poli Rpa2
Polr1e Polr2a Polr2b Polr2d Polr2e Polr2h Polr2i Polr3a Polr3b Polr3d Polr3e Polr3g Polr3h Pomp Pomt1 Pomt2 Pop5 Pop7 Pou2f1 Pou4f2 Pou5f1 Ppa1 Ppa2 Ppan Ppargc1b
Ppcs Pphln1 Ppia Ppid Ppie Ppif Ppil1 Ppil3 Ppil4 Ppm1a Ppm1b Ppm1d Ppm1g Ppm1k Ppp1ca Ppp1cb Ppp1r10 Ppp1r13l Ppp1r14a Ppp1r14b Ppp1r15b Ppp1r16a Ppp1r16b Ppp1r7 Ppp1r8
Ppp2r1a Ppp2r2a Ppp2r2d Ppp2r3c Ppp3cb Ppp4c Ppp5c Ppp6c Pprc1 Prcc Prcp Prdm1 Prdm16 Prdm4 Prdm5 Prdx1 Prdx2 Prdx6 Prelid1 Prim2 Prkar2a Prkcd Prkcsh Prkdc Prlhr
Prmt1 Prmt3 Prmt5 Prmt7 Prmt8 Prodh Prox1 Prpf19 Prpf3 Prpf31 Prpf38b Prpf4 Prpf40a Prpf8 Prps1 Prr11 Prrg4 Prss36 Prss8 Psen1 Psenen Psma1 Psma2 Psma3 Psma6
Psma7 Psmb1 Psmb10 Psmb3 Psmb4 Psmb7 Psmc2 Psmc3ip Psmc5 Psmd14 Psmd3 Psmd5 Psmd7 Psme3 Pspc1 Psph Psrc1 Pstk Ptbp1 Ptbp2 Ptcd2 Ptcd3 Ptch1 Ptcra Ptdss2
Pten Ptger4 Ptges2 Ptges3 Ptk7 Ptma Ptp4a1 Ptpn12 Ptpn2 Ptprk Ptrh2 Pum1 Pum2 Purb Pus1 Pus3 Pwp1 Pwp2 Pxt1 Pycr1 Pycr2 Qdpr Qrich1 Qsox2 Qtgal
Qtrt1 R3hdm1 Rab10 Rab13 Rab27a Rab28 Rab30 Rab31 Rab34 Rab35 Rab4a Rab8a Rabep1 Rabepk Rabgap1 Rabggta Rabggtb Rabif Rabl3 Rac3 Racgap1 Rad1 Rad23a Rad23b Rad50
Rad51ap1 Rad51c Rad52 Rad9b Rae1 Raf1 Rai14 Rala Ralgds Ran Ranbp1 Ranbp2 Ranbp3 Rangap1 Rap2b Rap2c Rasa3 Rasgrp2 Rasl10a Rasl11b Rassf3 Raver1 Rbbp4 Rbbp6 Rbbp7
Rbl1 Rbm26 Rbm28 Rbm3 Rbm34 Rbm38 Rbm39 Rbm4 Rbm5 Rbm7 Rbm8a Rbmx Rbpms Rbx1 Rc3h1 Rcbtb1 Rcc1 Rcc2 Rccd1 Rce1 Rcl1 Rcor2 Rdh10 Rdh11 Rdh13
Rdm1 Rdx Recql Reep3 Renbp Rer1 Rerg Rest Rev1 Rexo2 Rfx1 Rfx3 Rgs19 Rgs2 Rgs20 Rgs9bp Rhbdd3 Rhbdf2 Rhd Rheb Rhebl1 Rhob Rhobtb2 Rhof Rhog
Ribc1 Ric8b Ring1 Riok1 Riok2 Riok3 Rlbp1 Rmnd1 Rmnd5b Rnaseh1 Rnaseh2a Rnaseh2b Rnd2 Rnd3 Rnf10 Rnf125 Rnf13 Rnf135 Rnf138 Rnf145 Rnf151 Rnf167 Rnf185 Rnf2 Rnf207
Rnf208 Rnf25 Rnf32 Rnf4 Rnf40 Rnf41 Rnf6 Rnh1 Rnmt Rnpc3 Rnps1 Rpa1 Rpap1 Rpgrip1 Rpl10 Rpl10a Rpl11 Rpl12 Rpl13 Rpl13a Rpl14 Rpl15 Rpl17 Rpl18 Rpl18a
Rpl19 Rpl21 Rpl22 Rpl22l1 Rpl23 Rpl23a Rpl24 Rpl26 Rpl27 Rpl27a Rpl28 Rpl29 Rpl3 Rpl30 Rpl31 Rpl32 Rpl34 Rpl35 Rpl35a Rpl36 Rpl36a Rpl36al Rpl37 Rpl37a Rpl38 Rpl39
Rpl4 Rpl41 Rpl5 Rpl6 Rpl7 Rpl7a Rpl7l1 Rpl8 Rpl9 Rplp1 Rplp2 Rpn1 Rpp14 Rpp25 Rpp38 Rpp40 Rps10 Rps11 Rps12 Rps13 Rps14 Rps15 Rps15a Rps16 Rps17
Rps18 Rps19 Rps2 Rps20 Rps21 Rps23 Rps24 Rps25 Rps26 Rps27 Rps27a Rps27l Rps28 Rps29 Rps3 Rps3a1 Rps4x Rps5 Rps6 Rps6ka1 Rps7 Rps8 Rps9 Rpsa Rpusd2
Rpusd4 Rraga Rragb Rragc Rrm1 Rrm2 Rrp12 Rrp15 Rrp1b Rrp9 Rrs1 Rsad1 Rsbn1 Rsl1d1 Rsph1 Rspry1 Rsrc2 Rsu1 Rtel1 Rtn4 Rtn4ip1 Rtn4rl1 Rtn4rl2 Rufy1 Rusc2
Ruvbl1 Ruvbl2 Rybp Sae1 Safb2 Sall1 Sall4 Sap18 Sar1b Sart1 Sart3 Sass6 Sbds Scamp4 Scand1 Scnm1 Scrib Scube3 Scyl3 Sdad1 Sdf2l1 Sdhd Sec11a Sec11c Sec13
Sec23a Sec23ip Sec24a Sec24c Sec61a1 Sec61b Seh1l Sema6a Senp1 Senp3 Senp8 Sephs1 Sephs2 Serbp1 Serinc1 Sesn2 Set Setd4 Setd5 Sf3a1 Sf3a2 Sf3b1 Sf3b3 Sf3b4 Sfi1
Sfpq Sfxn1 Sfxn2 Sfxn5 Sgpp1 Sgta Sh2b3 Sh3bp4 Sh3bp5l Sharpin Shc1 Shkbp1 Shmt1 Shmt2 Shq1 Shroom3 Sil1 Sin3a Sirt7 Siva1 Six1 Slbp Slc10a7 Slc12a4 Slc12a6
Slc12a7 Slc12a8 Slc12a9 Slc16a1 Slc16a3 Slc16a6 Rfc1 Slc19a1 Slc19a2 Slc1a4 Slc1a5 Slc20a1 Slc23a2 Slc25a10 Slc25a11 Slc25a13 Slc25a22 Slc25a23 Slc25a26 Slc25a28 Slc25a32 Slc25a33 Slc25a36 Slc25a39 Slc25a40 Slc25a5
Slc26a6 Slc29a1 Slc29a2 Slc2a3 Slc30a5 Slc30a6 Slc30a7 Slc35b4 Slc35c1 Slc35e1 Slc35e4 Slc35f2 Slc35h1 Slc38a2 Slc38a4 Slc39a1 Slc39a10 Slc39a13 Slc39a14 Slc39a7 Slc3a2 Slc41a1 Slc43a2 Slc4a1ap Slc5a3
Slc5a5 Slc6a15 Slc6a6 Slc6a9 Slc7a1 Slc7a3 Slc7a5 Slc7a6 Slc7a6os Slc7a7 Slc9a5 Slc9a8 Slco5a1 Sltm Smad3 Smad6 Smad7 Smarcad1 Smarcc1 Smarcd1 Smarcd2 Smarce1 Smc1a Smc2 Smc4 Smcr8
Smg5 Smg7 Smn1 Smndc1 Smpd3 Smpdl3b Sms Smtnl2 Smyd1 Smyd2 Smyd3 Smyd5 Snapc5 Snd1 Snrpa Snrpa1 Snrpb Snrpd2 Snrpd3 Snrpe Snrpg Sntb2 Snx11 Snx12 Snx13
Snx5 Soat1 Socs2 Socs3 Socs4 Socs6 Sod1 Sod2 Son Sos1 Sox12 Sox18 Sox2 Sp1 Spag16 Spag4 Spag7 Spcs2 Sphk2 Spint2 Spns1 Spop Spred1 Spry2 Spryd4
Spsb2 Sqle Srd5a1 Srebf1 Srfbp1 Srgap2 Srm Srp19 Srprb Srrm1 Ss18 Ssb Ssbp1 Ssbp3 Ssbp4 Ssr1 Ssr2 Ssr4 Ssrp1 Ssu72 St13 St6gal1 St6galnac2 St7l Stac2
Stag1 Stam2 Stambpl1 Stard7 Stat3 Stc2 Stk10 Stk11ip Stk4 Stk40 Stmn1 Stmn2 Stmn3 Stoml2 Strap Strn3 Strn4 Stt3a Stt3b Stx12 Stx16 Styx Sub1 Suclg1 Suclg2
Sugt1 Sulf2 Sumf2 Sumo1 Sumo2 Sumo3 Supt16 Supt3 Supt4a Supv3l1 Surf1 Surf2 Surf6 Suv39h1 Suv39h2 Suz12 Swap70 Syf2 Syncrip Syngr1 Syngr2 Synj2 Synpo2l Syvn1 Tacc1
Taf10 Taf13 Taf15 Taf1c Taf5l Taf6l Tagln2 Tarbp2 Tardbp Tars2 Tas1r1 Tbc1d17 Tbc1d2 Tbc1d24 Tbc1d7 Tbcc Tbccd1 Tbkbp1 Tbl1x Tbl1xr1 Tbl2 Tbp Tbrg1 Tbrg4 Tbx3
Tcea1 Tcea2 Tceal8 Tcerg1 Tcf4 Tcf7l2 Tcof1 Tcp1 Tcp11l2 Tdp1 Tdrd1 Tdrd3 Telo2 Terf1 Terf2 Terf2ip Tert Tesk2 Tex264 Tfb1m Tfb2m Tfdp1 Tfpt Tfrc Tgds
Tgif1 Tgif2 Thap1 Thap11 Thap2 Thap7 Thbs3 Thg1l Thnsl1 Thop1 Thrap3 Thtpa Thumpd1 Thumpd3 Tial1 Timm10 Timm13 Timm17a Timm23 Timm44 Timm50 Timm8b Timm9 Tiparp Tipin
Tkt Tlcd1 Tle1 Tle3 Tlk1 Tlx3 Tm7sf3 Tm9sf2 Tmbim4 Tmc6 Tmc8 Tmco1 Tmed1 Tmed10 Tmed2 Tmed5 Tmed9 Tmeff1 Tmem107 Tmem109 Tmem11 Tmem125 Tmem126a Tmem132e Tmem138
Tmem160 Tmem161b Tmem165 Tmem17 Tmem18 Tmem183a Tmem186 Tmem33 Tmem39a Tmem39b Tmem41b Tmem42 Tmem50a Tmem60 Tmem64 Tmem67 Tmem69 Tmem79 Tmem80 Tmem9 Tmem97 Tmpo Tnfaip1 Tnfrsf10b Tnfrsf12a
Tnfrsf9 Tnpo1 Tnpo2 Tnpo3 Tob1 Tob2 Toe1 Tomm20 Tomm34 Tomm40 Tomm40l Tomm7 Top1mt Top2a Top3a Top3b Topbp1 Topors Tor1aip1 Tor1b Tor3a Tpd52 Tpd52l2 Tpi1 Tpm3
Tpm4 Tpp2 Tppp Tpr Tpt1 Tra2a Traf1 Traf4 Tram1 Trap1 Trappc4 Trappc5 Trappc6b Trh Trib1 Trib2 Trim23 Trim25 Trim27 Trim28 Trim32 Trim33 Trim35 Trim37 Trim39
Trim46 Trim59 Trim8 Trip10 Trip13 Trit1 Trmt1 Trmt11 Trnt1 Trp53 Trpm4 Trpm7 Trps1 Trub2 Tsc22d1 Tsc22d3 Tsen34 Tsfm Tsku Tspan31 Tspan32 Tspan4 Tspan5 Tsr1 Tsr2
Tssc4 Tssk6 Ttk Ttc23 Ttc27 Ttc32 Ttc33 Ttc4 Ttc5 Ttf1 Ttf2 Ttll4 Tuba1b Tuba4a Tubb2b Tubgcp2 Tubgcp5 Tufm Txlna Txndc12 Txndc5 Txndc9 Txnl1 Tyw1 Tyw2
Tyw3 U2af1 U2af1l4 U2af2 Uap1l1 Ubap2 Ubap2l Ubb Ube2b Ube2c Ube2d3 Ube2f Ube2g1 Ube2g2 Ube2i Ube2j2 Ube2l3 Ube2n Ube2q1 Ube2q2 Ube2s Ube2v1 Ube2v2 Ube3a Ube3c
Ube4b Ubfd1 Uba52 Ubiad1 Ubl5 Ubqln4 Ubtf Uchl1 Uchl5 Uck2 Ucp2 Ufc1 Ufm1 Uhrf1 Uhrf2 Ulk1 Umps Unc119b Unc45b Unc50 Ung Unk Unkl Upp1 Uqcrb
Uqcrq Urm1 Urod Usf1 Usf2 Usp1 Usp10 Usp14 Usp15 Usp16 Usp21 Usp22 Usp28 Usp44 Usp45 Usp5 Usp53 Uspl1 Utf1 Utp14a Utp18 Utp6 Uvrag Vac14 Vamp3
Vamp4 Vapa Vasp Vat1 Vdac1 Vdac2 Vdac3 Vegfa Vgll2 Vkorc1 Vkorc1l1 Vma22 Vps11 Vps26b Vps36 Blm Vps52 Vps72 Wars2 Wasf2 Wbp11 Wdfy1 Wdhd1 Wdr12 Wdr18
Wdr3 Wdr36 Wdr4 Wdr46 Wdr5 Wdr74 Wdr75 Wdr77 Wee1 Wipf2 Wipi2 Wnk1 Wnt5a Wsb2 Wtap Wwp2 Xab2 Xbp1 Xkr9 Xpnpep3 Xpo1 Xpo4 Xpo5 Xpo7 Rad51
Xrcc3 Xrcc4 Xrcc5 Xrcc6 Xrn2 Yap1 Yars2 Ybx1 Yme1l1 Yod1 Ypel3 Ypel4 Yrdc Ythdf1 Ythdf2 Ywhae Ywhag Ywhah Ywhaq Ywhaz Yy1 Zbed4 Zbtb1 Zbtb26 Zbtb37
Zbtb40 Zbtb41 Zbtb45 Zbtb5 Zbtb6 Zbtb7b Zbtb8os Zc3h10 Zc3h11a Zc3h7a Zc3h8 Zc3hc1 Zcchc10 Zcchc7 Zcchc8 Zcrb1 Zcwpw1 Zdhhc12 Zdhhc15 Zdhhc16 Zdhhc17 Zdhhc24 Zdhhc3 Zdhhc4 Zdhhc5
Zdhhc6 Zdhhc8 Zeb2 Zfp1 Zfp2 Pex1 Zfp36l1 Zfp36l2 Zfp42 Zfp62 Zfp64 Zfp91 Zfx Zgpat Zhx2 Zic3 Zkscan1 Zmat3 Zmat5 Zmpste24 Zmym2 Zmym6 Zmynd12 Zmynd19 Znhit1
Znrf2 Zpbp Zranb2 Zranb3 Zscan10 Zscan22 Zswim1 Zswim3 Zwilch Zwint

Study: PMID:19030024
